Organism: Homo sapiens
Source: miEAA, GO Annotations indirect mature

microRNAs (6):
hsa-miR-3616-5p hsa-miR-4480 hsa-miR-548at-5p hsa-miR-3190-3p hsa-miR-573 hsa-miR-4795-5p

microRNA set: maintenance of rDNA (GO:0043007)
